GO term: protein serine/threonine phosphatase inhibitor activity
Species: Candida parapsilosis CDC317
Database: Gene Ontology annotations
Description: Binds to and stops, prevents or reduces the activity of a serine/threonine protein phosphatase, an enzyme that catalyzes the reaction: protein serine/threonine phosphate + H2O = protein serine/threonine + phosphate.
Identifier: GO:0004865
Parent terms: is a protein phosphatase inhibitor activity
Aspect: molecular function
Evidence codes: IEA electronic annotation

Genes annotated directly (2):
- CPAR2_700430 (type 1 protein phosphatase-activating protein YPI1): enables, IEA
- CPAR2_102450 (phosphatase regulator): enables, IEA
